BRF2 (BRF2 general transcription factor IIIB subunit)
Homo sapiens, ChEA3 tissue library, hematopoietic

Content: genes co-expressed with the factor in samples of this tissue

Co-expressed genes (300):
RP4-753D5.3, GUSBP12, RP1-57E3.1, RPS7P13, HSPB2-C11orf52, FGF14, TREH, ATP5F1AP2, CTC-260F20.3, CRYAB, GRIN3B, IGFBP7, HES5, CASKIN1, CYCSP17, DYNLL1P4, IFITM10, MYL9, RP13-313G19.2, RP11-468E2.2, DDTL, CTD-2207O23.10, RP11-124G5.1, RNASEK-C17orf49, ADIRF,
HPCA, PRR13P1, NNMT, FLG, HOXC9, LUM, POLR2L, PPIC, CSTB, RP11-486O13.3, RPS3AP14, AC023449.2, RPL17-C18orf32, BCAP31, ATP6V1C2, C17orf78, FGF7, RP11-321A17.3, RP11-27M5.1, PDLIM4, AC007192.4, C11orf96, ZNF3, RP11-5P18.1, CDC42EP5,
RP11-666O2.5, CIMIP2B, AC007064.22, CYCSP12, AC013410.1, DSTN, PCSK7, EIF4A1P7, AGBL5, RPL34P22, LIMS2, RPL6P12, DCN, RP11-409C19.2, GSTT2, CRIPTOP7, KCNK15, PABPC1P9, CDV3P1, RPS26, PLTP, SERF2, CD63, C5orf46, RPLP1,
CYCSP51, EXT1, PRICKLE4, TTLL13, SH2D7, IRX2-DT, CBARP, TOMM7, CATSPERH, CCDC149, RPL31P59, RP11-848D3.4, FTH1, KRTAP1-5, INO80B-WBP1, PTPN2P1, RPS28, VWA1, LRRC69, PHF13, SPARC, CIAO2AP2, TPTE2P4, RPL36A-HNRNPH2, ANKRD19P,
PRMT1, TRNP1, PHLDA2, RPL36, CHRNG, GDPD3, MTFP1, UQCR11, UBXN11, GRIP2, CYB5R3, TMEM223, S100A13, SIX2, RPS19, TIMM13, CYCSP34, RP11-750I4.2, POLR2E, TMEM184C, CNTF, GOLGA8G, CNNM2, CTHRC1, RP11-82O2.2,
CCN1, SH3RF1, ALOX15P2, RPS23P1, CCDC107, COMT, PHKG1, PMVK, IER5L, COX5B, CIMIP2A, LDLRAD2, TMEM258, SLC25A6, ANKRD1, HOXD8, CTB-20D2.1, RPL23A, PLIN3, RP11-232L2.1, RPL38, JOSD2, PRSS23, RBP4, CTD-2182N23.1,
RP1-258N20.3, PPIL1, ALDOA, ZNF175, CD5, LSMEM2, ZNF563, SNX22, SDC2, GAPDHP27, AP2M1, RPL32, MAGED2, UBQLNL, SPAG8, ELOB, EEF1D, FOXD1, C11orf87, PSEN2, BAK1, RPS29, URM1, COL1A1, RP11-134F2.7,
GET3, FGF23, EDF1, COX7C, RPL37A, MDH2, ATP5MC2P3, TNPO3, RPP40, AL928654.7, PRDX5, ATP5F1E, RPL28, TNFSF12-TNFSF13, CADM1, ISOC2, RP11-420K14.6, RP4-734P14.4, FAU, EXTL1, RPL34, CASP9, PDAP1, CHCHD2, UBA52,
NME2, MIF, RPS21, HNRNPA1P68, AL590762.10, LRRC74A, PHB1P18, NPC2, PGAM1P7, KRTAP1-1, SERTAD4, RSPH9, TXN, RP11-379B18.1, PES1, GADD45GIP1, RP5-875O13.7, CLIC1, RP11-548N1.1, FSCN3, RPL27A, SSX4, SSX4B, POM121L1P, SULF1,
RPL37, ESPNP, ATAD3C, EN1, RPS27A, RP11-14I17.1, YIF1A, AC002486.2, KCNH7, RPL31, RP11-156F23.2, PPP1R11, UBL4A, NENF, CAVIN3, VPS37D, IL26, KHK, RPAP1, COPE, FZD8, MYLKP1, TMEM54, DRAP1, EFEMP1,
RPL36A, MFAP5, PRPF31, CALD1, RPL35A, ANAPC11, AAMP, CHCHD3, RPS27L, ITGA11, NHP2, FHL2, RPL18A, LMAN2L, FIZ1, RNF185, NEUROD1, ARLN, LURAP1L, SF3B4, TPD52L2, FUZ, HOXC10, MOB2, GOLGA8F,
RPL18, FNDC4, LMAN2, RPL36AL, COX7A2L, RP11-153F5.3, SLC35H1, RP11-864N7.2, CTB-134H23.2, HM13, RP11-125H8.1, STRA13, ANXA2, SOD1, C1R, IRX5, ATP5MC2, PSMD8, ELOVL1, ECI1, NDUFB5P2, MTCO2P11, MOCS1, FOXS1, COPZ2
